stem cell factor receptor binding
Xenopus laevis, Gene Ontology annotations

Binding to a stem cell factor receptor (SCFR), a type III transmembrane kinase receptor.

Identifier: GO:0005173
Synonyms: SCFR binding
Parent terms: is a cytokine receptor binding
Aspect: molecular function
Evidence codes: IEA electronic annotation

Genes annotated directly (2):
- kitlg.L (KIT ligand L homeolog): enables, IEA
- kitlg.S (KIT ligand S homeolog): enables, IEA
